Ephrin type-B receptor 4 (EPHB4)
Therapeutic Target Database, clinical trial target

Gene: EPHB4
Synonyms: Tyrosine-protein kinase TYRO11; TYRO11; MYK1; Hepatoma transmembrane kinase; HTK
Class: Kinase
EC number: EC 2.7.10.1
Function: Receptor tyrosine kinase which binds promiscuously transmembrane ephrin-B family ligands residing on adjacent cells, leading to contact-dependent bidirectional signaling into neighboring cells. The signaling pathway downstream of the receptor is referred to as forward signaling while the signaling pathway downstream of the ephrin ligand is referred to as reverse signaling. Together with its cognate ligand/functional ligand EFNB2 it is involved in the regulation of cell adhesion and migration, and plays a central role in heart morphogenesis, angiogenesis and blood vessel remodeling and permeability. EPHB4-mediated forward signaling controls cellular repulsion and segregation from EFNB2-expressing cells.

Drugs by highest clinical status
Phase 2: KD019 (modulator)
Investigative: EphB4-131; TG-100435 (inhibitor); PMID19788238C66 (inhibitor); PMID23489211C20 (inhibitor)
